GO term: MAP kinase serine/threonine phosphatase activity
Species: Gallus gallus
Database: Gene Ontology annotations
Description: Catalysis of the reaction: MAP kinase threonine phosphate + H2O = MAP kinase threonine + phosphate and MAP kinase serine phosphate + H2O = MAP kinase serine + phosphate.
Identifier: GO:1990439
Parent terms: is a protein serine/threonine phosphatase activity; is a MAP kinase phosphatase activity
Aspect: molecular function
Evidence codes: IEA electronic annotation; ISS sequence or structural similarity

Genes annotated directly (2):
- DUSP4 (dual specificity phosphatase 4): enables, IEA; ISS
- PPA1 (inorganic pyrophosphatase 1): enables, IEA
